microRNA set: GMEB2
Species: Homo sapiens
Database: miEAA, TransmiR Transcription factors precursor

microRNAs (53):
hsa-mir-12136, hsa-mir-1278, hsa-mir-1293, hsa-mir-1322, hsa-mir-1539, hsa-mir-22, hsa-mir-2277, hsa-mir-2467, hsa-mir-3150a, hsa-mir-3163, hsa-mir-3175, hsa-mir-3176, hsa-mir-3180-1, hsa-mir-3180-2, hsa-mir-3180-3, hsa-mir-3184, hsa-mir-3939, hsa-mir-423, hsa-mir-4315-1, hsa-mir-4315-2, hsa-mir-4440, hsa-mir-4441, hsa-mir-4485, hsa-mir-4504, hsa-mir-4657,
hsa-mir-4660, hsa-mir-4738, hsa-mir-4745, hsa-mir-4779, hsa-mir-4999, hsa-mir-5010, hsa-mir-5188, hsa-mir-548at, hsa-mir-548k, hsa-mir-558, hsa-mir-5587, hsa-mir-5706, hsa-mir-6133, hsa-mir-6511a-1, hsa-mir-6728, hsa-mir-6770-1, hsa-mir-6770-3, hsa-mir-6786, hsa-mir-6817, hsa-mir-6825, hsa-mir-6831, hsa-mir-6832, hsa-mir-6866, hsa-mir-6869, hsa-mir-7705,
hsa-mir-7856, hsa-mir-7976, hsa-mir-922
